# NONHSAG034561

Organism: Homo sapiens
Source: miEAA, NPInter mature

microRNAs (17):
hsa-miR-129-5p, hsa-miR-143-3p, hsa-miR-15b-5p, hsa-miR-16-1-3p, hsa-miR-185-3p, hsa-miR-195-3p, hsa-miR-212-5p, hsa-miR-216a-3p, hsa-miR-379-3p, hsa-miR-424-5p, hsa-miR-4306, hsa-miR-4644, hsa-miR-4770, hsa-miR-497-3p, hsa-miR-503-3p, hsa-miR-6088, hsa-miR-6835-3p
